Organism: Homo sapiens
Source: Harmonizome dataset HMDB Metabolites of Enzymes
Set type: metabolite
Association: protein-metabolite associations by manual literature curation
Measurement: association by literature curation

Genes (18):
- GUSB (glucuronidase beta)
- UGT1A1 (UDP glucuronosyltransferase family 1 member A1)
- UGT1A10 (UDP glucuronosyltransferase family 1 member A10)
- UGT1A3 (UDP glucuronosyltransferase family 1 member A3)
- UGT1A4 (UDP glucuronosyltransferase family 1 member A4)
- UGT1A5 (UDP glucuronosyltransferase family 1 member A5)
- UGT1A6 (UDP glucuronosyltransferase family 1 member A6)
- UGT1A7 (UDP glucuronosyltransferase family 1 member A7)
- UGT1A8 (UDP glucuronosyltransferase family 1 member A8)
- UGT1A9 (UDP glucuronosyltransferase family 1 member A9)
- UGT2A1 (UDP glucuronosyltransferase family 2 member A1 complex locus)
- UGT2A3 (UDP glucuronosyltransferase family 2 member A3)
- UGT2B11 (UDP glucuronosyltransferase family 2 member B11)
- UGT2B15 (UDP glucuronosyltransferase family 2 member B15)
- UGT2B17 (UDP glucuronosyltransferase family 2 member B17)
- UGT2B28 (UDP glucuronosyltransferase family 2 member B28)
- UGT2B4 (UDP glucuronosyltransferase family 2 member B4)
- UGT2B7 (UDP glucuronosyltransferase family 2 member B7)

Gene set: Ketoprofen glucuronide
Link: http://www.hmdb.ca/metabolites/HMDB10334
